Set: decreased circulating creatinine level
Species: Mus musculus (genes given as human orthologs)
Database: Harmonizome dataset MPO Gene-Phenotype Associations
Description: less than the normal blood concentration of this product of creatine catabolism; abnormal levels indicative of renal dysfunction (Mammalian Phenotype Ontology, MP_0005554)
Link: http://www.informatics.jax.org/searches/Phat.cgi?id=MP:0005554
Set type: phenotype
Association: gene-phenotype associations from phenotyping studies of knockout mice
Measurement: association by various assays depending on phenotype

Genes (33):
TNFRSF1B, SLC34A2, MARCHF9, MYO7A, MEP1B, IL1R1, CCR2, SELENOK, IL10, USP21, PHYKPL, SYK, RNASE10, CISD2, USP38, GPR107, CXCR3, PRKCZ, WDR83, ADORA3, RNF10, SLC12A1, DNASE1, SLC52A2, SETMAR,
CTH, WTAP, SMAD3, MYO10, PARP1, CD44, SLC4A5, BSND
